LINC00308 (Homo sapiens): relations recorded in curated interaction databases

LINC00308 interacts with DDX39A (BioGRID) [PMID 32393512].